Organism: Schizosaccharomyces pombe
Source: Gene Ontology annotations
Aspect: biological process
Evidence codes: EXP inferred from experiment; IBA biological aspect of ancestor; IDA direct assay; IEA electronic annotation; ISS sequence or structural similarity

Genes annotated directly (14):
- ker1 (DNA-directed RNA polymerase I complex subunit Ker1): involved in, IDA PMID:33536435
- nuc1 (DNA-directed RNA polymerase I core subunit Nuc1): involved in, IDA PMID:33536435; IEA
- rpa12 (DNA-directed RNA polymerase I core subunit Rpa12): involved in, IDA PMID:33536435
- rpa2 (DNA-directed RNA polymerase I core subunit Rpa2): involved in, IDA PMID:33536435; IBA; IEA
- rpa43 (DNA-directed RNA polymerase I subunit Rpa43): involved in, IDA PMID:33536435; IBA; IEA
- rpa49 (DNA-directed RNA polymerase I complex subunit Rpa49): involved in, IDA PMID:12893961; IBA
- rpb10 (DNA-directed RNA polymerase subunit Rpb10): involved in, IDA PMID:33536435
- rpb5 (DNA-directed RNA polymerase subunit Rpb5): involved in, IDA PMID:33536435; IBA; IEA
- rpb6 (DNA-directed RNA polymerase subunit Rpb6): involved in, IDA PMID:33536435; IEA
- rpb8 (DNA-directed RNA polymerase subunit Rpb8): involved in, IDA PMID:33536435
- rpc10 (DNA-directed RNA polymerase subunit Rpc10): involved in, IDA PMID:33536435
- rpc19 (DNA-directed RNA polymerase I and III subunit Rpc19): involved in, EXP PMID:33536435; IDA PMID:33536435; IBA
- rpc40 (DNA-directed RNA polymerase I and III subunit Rpc40): involved in, IDA PMID:33536435; IEA
- tpr1 (RNA polymerase II-associated Paf1 complex subunit Tpr1): involved in, ISS

Complexes and other annotated entities (1):
- DNA-directed RNA polymerase I complex: involved in, IDA PMID:33536435

GO term: transcription elongation by RNA polymerase I
The extension of an RNA molecule after transcription initiation and promoter clearance at an RNA polymerase I specific promoter by the addition of ribonucleotides catalyzed by RNA polymerase I.
Identifier: GO:0006362
Synonyms: RNA elongation from Pol I promoter; transcription elongation from RNA polymerase I promoter
Parent terms: is a DNA-templated transcription elongation; part of transcription by RNA polymerase I
